Organism: Sus scrofa
Source: Gene Ontology annotations
Aspect: biological process
Evidence codes: IEA electronic annotation

Genes annotated directly (1):
- CDT1 (chromatin licensing and DNA replication factor 1): involved in, IEA

Further genes annotated to more specific terms (1):
CDC45

GO term: DNA replication preinitiation complex assembly
The aggregation, arrangement and bonding together of a set of components to form the DNA replication preinitiation complex, a protein-DNA complex that is assembled at DNA replication origins as part of initiation of DNA replication. The complex consists of proteins that initiate the DNA binding, melt the helix and enable helicase activity.
Identifier: GO:0071163
Synonyms: DNA replication preinitiation complex formation; pre-IC complex assembly
Parent terms: is a cell cycle process; is a protein-DNA complex assembly; part of nuclear DNA replication
Child terms with annotated genes: mitotic DNA replication preinitiation complex assembly (1)
